DNA-templated DNA replication
Candida tropicalis MYA-3404, Gene Ontology annotations

A DNA replication process that uses parental DNA as a template for the DNA-dependent DNA polymerases that synthesize the new strands.

Identifier: GO:0006261
Synonyms: DNA-dependent DNA replication
Parent terms: is a DNA replication
Child terms with annotated genes: mitochondrial DNA replication (1); DNA replication, synthesis of primer (2); DNA replication initiation (9); DNA strand elongation involved in DNA replication (1); cell cycle DNA replication (1)
Aspect: biological process
Evidence codes: IEA electronic annotation

Genes annotated directly (1):
- CTRG_02847 (DNA-directed DNA polymerase gamma): acts upstream of or within, IEA

Further genes annotated to more specific terms (14):
- CDC54 (MCM DNA helicase complex subunit)
- CTRG_02136 (uncharacterized protein)
- DNA2 (bifunctional ATP-dependent DNA helicase/ssDNA endodeoxyribonuclease)
- POL32 (DNA polymerase delta subunit)
- CDC47 (DNA replication licensing factor MCM7)
- MCM6 (MCM DNA helicase complex subunit)
- GCF1 (Gcf1p)
- PRI2 (DNA primase subunit)
- CDC45 (DNA replication initiation factor)
- CTRG_06141 (DNA primase subunit)
- CDC46 (MCM DNA helicase complex subunit)
- MCM2 (MCM DNA helicase complex subunit)
- ORC4 (origin recognition complex subunit 4)
- MCM3 (MCM DNA helicase complex subunit)
